# rhombomere 3 formation

Organism: Homo sapiens
Source: Harmonizome dataset GO Biological Process Annotations 2015
Set type: biological process

The process that gives rise to rhombomere 3. This process pertains to the initial formation of a structure from unspecified parts. Rhombomeres are transverse segments of the developing rhombencephalon. Rhombomeres are lineage restricted, express different genes from one another, and adopt different developmental fates. Rhombomeres are numbered in anterior to posterior order. (Gene Ontology, GO_0021660)

Genes (1):
EGR2

Link: http://amigo.geneontology.org/amigo/term/GO:0021660
